Organism: Homo sapiens
Source: ChEA3, ARCHS4 co-expression library
Content: the 300 genes whose expression follows the factor's most closely across public RNA-seq samples

Co-expressed genes (300):
MTND4P9, ZNF823, CERKL, SATB2, OR7E97P, IRAK3, N4BP2L2, SRSF6, SLX4, OR5BA1P, ZNF83, BDP1, EFCAB7, CFAP44, CD164, OR5BP1P, GEN1, NAIP, MDM4, CYSLTR2, DOCK8, CDC42BPB, MRPS33P3, OR1K1, MYCLP1,
TTC14, CNTRL, DCAF16, RAB44, USP15, PHACTR2P1, NKTR, XAF1, ITGA4, KIF1C, HMGN1P33, DOCK11, TFEC, CD37, SSH2, NFE2L1, ANGPTL5, NACC1, BCAR1, ZBED5, EIF5A, DAB2IP, CD151, PIK3CG, MAP4,
DAG1, RPL7P18, GNB1, ZNF148, CARD8, CDK16, CALM3, RNLS, MPHOSPH9, ATN1, PTPA, ZNF596, BTN3A1, MTMR8, CLSTN1, YKT6, ARID2, PDE7A, TRBV25-1, AKT1S1, AP2M1, ZNF737, ARF3, RNF187, PKM,
ACAP2, USP5, PTMS, GIPC1, TRMT11, CDC42SE2, KLC2, RCOR3, NRIP1, ETV6, KARS1P3, PSMA2P3, SZRD1, CYB5R3, ZNF675, APP, GIN1, HSH2D, XBP1P1, HDLBP, CRYZL1, VPS8, MYO1C, SMCHD1, CCDC171,
TMEM154, SHPRH, NELFB, AIF1, NLGN2, NDST1, FSCN1, CNOT12, ZC3H7B, GPC1, ITGB5, TRMT9B, KANSL1L, DCLRE1C, MARCHF7, CEP170B, SETD2, DOCK2, ZNF839P1, VPS13B, UBA6, CDC42EP1, TBC1D3P3, OR4X7P, TSPAN9,
HIGD1AP10, MTSS2, NLRP12, MRPS31P2, AKAP9, EIF3E, EIF2A, COMMD3, YWHAG, OFD1, APAF1, PLCB2, PAXBP1, RPL12P21, ZNF358, ZNF587B, ARGLU1, NCS1, RAB1B, GCA, MIER1, TMED9, SDF4, ZNF736, COQ8B,
MEGF8, BSG, CPSF6, ATP5PDP4, RPL5P13, LYN, ANKRD36C, CEP95, FKBP10, CFL1, TRAF7, TMEM184B, PPP1R14B, PROM1, TARBP1, RASGRP4, DCTN1, TENT2, IKZF1, AEBP2, MAP3K2, PSMD3, FBXL4, TREX1, NIBAN2,
ZNF44, PRAM1, CCDC14, B4GALT2, FBXL19, DBN1, LCP2, RAB11FIP5, SERPINH1, CLHC1, GANAB, CTIF, STRN4, CLPTM1, GOLGA8J, PAN3, NBPF19, DAPK3, ZBTB37, ZNF124, CARM1, APBB1IP, TAS2R46, CEP19, OGT,
BOD1L1, LYST, FLT3, ZNF100, ATP13A2, ACTN4, CTNNA1, TLK1, GNA11, ATM, SRSF10, DVL1, PPIP5K2, ZNF440, THOC1, RTL8C, INF2, KCNK10, CREB1, HELB, PHIP, PARVG, CLTB, CRIP1P1, ALPK1,
CHD1, CHPF, NANOGP7, ZNF253, HCG27, AMD1P3, AP1S1, EIF4G1, LRP3, RPL32P1, MCTP2, ARHGAP35, ZMAT1, TIGD1, CASP2, CCDC88B, PSD4, ADGRL1, FCGR2C, RHOC, DDHD1, ZNG1A, PTPRE, HRH4, UBE2M,
BRCA2, GDI1, SPG11, PRPF19, RBL1, PCBD2, LLGL1, BCL2L2, PRMT1, KANSL1, SEC61A1, AMOTL2, PTPRU, GALNT2, TMEM209, SH3GL1, TAOK2, RPS20P33, NOMO2, TBL1XR1, ATP6V0C, MFN2, DCUN1D1, LMNB2, DDB1,
SCAF1, ZDHHC2, ALG10B, CSNK1E, PACSIN3, TRIM52, RO60, NOL8, NHSL1, RAD23B, VPS13C, SETX, ROCK1, DNAJB2, ZNF662, SLC25A23, BTK, NXNL2, TMEM63B, SCRIB, TIA1, VAT1, JAML, GAPT, MYO1F

Transcription factor: ZNF700 (zinc finger protein 700)
